Organism: Homo sapiens
Source: ChEA3 tissue library, lung
Content: genes co-expressed with the factor in samples of this tissue

Co-expressed genes (300):
FBRS, TSC22D4, KLF16, MIDN, LRCH4, TMEM259, RNF44, EMD, FBRSL1, ZNF628, BAIAP2, UBALD1, RAVER1, JDP2, CHERP, DCAF15, PCSK4, RAB11B, REXO1, HDAC10, ZNF865, BRD4, UPF1, ZNF653, SBNO2,
CLASRP, TMEM278, MED25, ZFPM1, NDOR1, CDK11A, ANO8, MAP3K11, C8orf58, RHOT2, SSH3, BCL9L, PXN, PANX2, ZNF444, CDK11B, ARMC5, SCAF1, TRAPPC14, SH3GLB2, BRD2, ZNF282, KMT5C, ANAPC2, PROSER2,
HSF1, FZR1, FAAP20, CTXN1, CCDC61, PCNX3, PTBP1, SF3A2, VDAC1P4, PRR12, TPRN, IRF2BPL, ZMIZ2, UBALD2, DAPK3, PABPC4, CSNK1E, ATN1, POLR2A, MED16, MEPCE, XAB2, CCDC9, TNK2, SSBP4,
SH2B1, SRF, YBX3, BORCS8-MEF2B, LMTK3, APC2, MBD6, TELO2, SLC2A4RG, JUND, MIB2, NFKB2, TMEM184B, ZSWIM4, CSNK1G2, FKBP8, AMOTL2, MXD3, STK11IP, ATXN2L, MARK2, PIEZO1, SF1, ZC3H18, EHD1,
CORO1B, GNB2, CLUH, MLLT1, CAMSAP3, TJAP1, NCOR2, ZCWPW1, TSC2, CAPN15, CPTP, ATG4B, DIAPH1, U2AF2, RNF126, CHMP4B, SIRT6, ZNF358, AGAP12P, MAP2K7, ZDHHC8, PPAN-P2RY11, INO80E, MAP7D1, PLEKHN1,
SRRT, MPND, PPP1R37, DDA1, CAPN1, MAP3K14, SIN3B, KDM6B, PIGQ, TNPO3, FLYWCH1, PHOX2A, NFYC, SLC66A2, ZNF784, NCLN, AP5Z1, PHETA1, ZER1, DNAJB2, BRAT1, CTB-60B18.23, IRF3, CNOT3, ATG2A,
GAK, RAD9A, TNK1, RP1-4G17.5, ERF, HGS, DMWD, CDK5RAP1, NRARP, VPS9D1, JOSD1, TEDC1, FBXL19, EME2, MBOAT7, ABCA7, PUS1, PPP1R10, PPP1R16A, AKAP8, MYBBP1A, CIC, BCL2L12, CAMKMT, AXIN1,
KREMEN2, PRRC2A, ABCD1, EVPLL, NPHP4, A4GALT, ISYNA1, NADK, BAG6, ZNF787, RAB35, TRMT61A, PTPN1, RP11-274B21.4, PRR22, GIPC1, UNKL, AJM1, FIZ1, C1orf122, RNF123, HNRNPA1P67, WIZ, AGRN, ACTL11P,
ICAM5, OBSL1, INTS15, PPP6R1, DDX54, SAFB, RABL6, PLEKHH3, AKT1S1, PELP1, HNRNPM, HMGA1P5, CCDC120, TCHP, XXBAC-BPG246D15.9, KLK5, USP5, CDC42EP1, NOXA1, VPS37C, DOT1L, BICRA, TACSTD2, E4F1, PDAP1,
HCFC1, EPHA2, KCNC3, PTPN23, SART1, RING1, WDTC1, KHSRP, EIF1, CARD9, PRKRIP1, BRME1, ANXA11, MAPKAPK2, SOX12, RBMX2P3, FASTK, GPR137, AC009065.1, JPH2, YBX1P3, CACTIN, ATP6V0C, SETD1A, KCTD13,
ZNF316, SOX15, TYK2, EML3, RP11-96C23.11, KCTD17, CHMP1A, KDM2A, EPHB6, SRCAP, CEP170B, H1-10, CLCN7, NHSL3, TMUB1, FNDC11, PTMS, CSNK1D, MICALL1, PABIR2, ARFGAP1, B4GALT2, PPP1R13L, NCKAP5L, SIRT7,
NPDC1, TLNRD1, PNKP, ARSA, TFAP2A, MINK1, HOXA3, MED26, PTP4A2, FBF1, RGL3, TRAF7, NLGN2, DNAJC11, PRCC, RAB11FIP3, PPP1R12C, GARIN5A, MNT, GET4, RPL28, SLC10A3, PLPPR2, C8orf82, MKNK2

Transcription factor: RFX1 (regulatory factor X1)
